# mitochondria-associated endoplasmic reticulum membrane contact site

Organism: Sus scrofa
Source: Gene Ontology annotations
Aspect: cellular component
Evidence codes: IBA biological aspect of ancestor; IEA electronic annotation; ISS sequence or structural similarity

A zone of apposition between endoplasmic-reticulum and mitochondrial membranes, structured by bridging complexes. These contact sites are thought to facilitate inter-organelle calcium and phospholipid exchange.

Genes annotated directly (1):
- PSEN2 (presenilin 2): located in, ISS

Genes annotated directly: located in, IEA (14):
A0A8W4FG92, ACSL4, ATG14, ATG5, BCAP31, CLCC1, PSEN1, RAB32, RAB38, SERAC1, STX17, TMEM41B, TOMM40, VPS13A

Genes annotated directly: is active in, IEA (4):
EIF2AK3 TMX1 ATAD3A SELENON

Genes annotated directly: is active in, IBA | located in, IEA (4):
FATE1, MBOAT7, PDZD8, TMX2

Identifier: GO:0044233
Synonyms: endoplasmic reticulum-mitochondrion membrane contact site; ER-mitochondrion membrane contact site; mitochondria-associated ER membrane; mitochondria-associated membrane; mitochondria-endoplasmic reticulum (ER) contact
Parent terms: is a organelle membrane contact site
